Disease: Miyoshi muscular dystrophy 3
Species: Homo sapiens
Database: GenCC gene-disease validity submissions
Identifier: MONDO:0013222

Genes (1):
- ANO5 (anoctamin 5): strong (autosomal recessive, Labcorp Genetics (formerly Invitae)) PMID:114459 PMID:30919934; supportive (autosomal recessive, Orphanet) PMID:22980764
